Organism: Mus musculus (genes given as human orthologs)
Source: Harmonizome dataset MPO Gene-Phenotype Associations
Set type: phenotype
Association: gene-phenotype associations from phenotyping studies of knockout mice
Measurement: association by various assays depending on phenotype

Genes (8):
AMER1, FES, GRB10, IGF2, IGF2R, PDGFRA, PDPN, PTCH1

Gene list: increased fetal size
larger proportions of a fetus compared to littermates (sensu Mus: from E14 through birth) (Mammalian Phenotype Ontology, MP_0004199)
Link: http://www.informatics.jax.org/searches/Phat.cgi?id=MP:0004199
